Compound: PD227044
Species: Homo sapiens
Database: Probes & Drugs

Targets (4):
- GAA (alpha glucosidase): biochemical pActivity 4.4
- MAPT (microtubule associated protein tau): biochemical pActivity 4.8
- SMN1 (survival of motor neuron 1, telomeric): biochemical pActivity 4.85
- TP53 (tumor protein p53): biochemical pActivity 7.5
